# GO0042692 muscle cell differentiation

Organism: Mus musculus
Source: miEAA, miRWalk GO mature

microRNAs (13):
- mmu-miR-425-5p
- mmu-miR-190a-5p
- mmu-miR-758-3p
- mmu-miR-30e-5p
- mmu-miR-124-3p
- mmu-miR-181a-5p
- mmu-miR-15a-5p
- mmu-miR-223-3p
- mmu-miR-340-5p
- mmu-miR-297a-5p
- mmu-miR-9-5p
- mmu-miR-219a-5p
- mmu-miR-26a-5p
